CHEMBL50378
Homo sapiens, DSigDB

Evidence: PubChem bioassay activity

Targets (3):
- ALOX15 (arachidonate 15-lipoxygenase): Potency 12.5893 uM
- CYP1A2 (cytochrome P450 family 1 subfamily A member 2)
- CYP3A4 (cytochrome P450 family 3 subfamily A member 4): Potency 39.8107 uM
